glycine decarboxylation via glycine cleavage system
Saccharomyces cerevisiae S288C, Gene Ontology annotations

The chemical reactions and pathways resulting in the breakdown of glycine by oxidative cleavage to carbon dioxide, ammonia, and a methylene group, mediated by enzymes of the glycine cleavage complex.

Identifier: GO:0019464
Parent terms: is a glycine catabolic process
Aspect: biological process
Evidence codes: IBA biological aspect of ancestor; IEA electronic annotation; IMP mutant phenotype; RCA reviewed computational analysis

Genes annotated directly (4):
- GCV1 (glycine decarboxylase subunit T): involved in, IBA; RCA
- GCV2 (glycine decarboxylase subunit P): involved in, IMP PMID:8830251; IBA; RCA
- GCV3 (glycine decarboxylase subunit H): involved in, IEA; IBA
- LPD1 (dihydrolipoyl dehydrogenase): involved in, RCA
